# MNT (MAX network transcriptional repressor) (part 4 of 5)

Organism: Homo sapiens
Source: GTRD 20.06
Method: at least one ChIP-seq meta-cluster of the factor in the promoter, -1000 to +100 bp from the transcription start site

Bound genes, continued:
EXOSC8, ENSG00000213946, SIX2, GRK6, STK10, SIX4, EAF1, RHOT1, CBX3P2, RMP24, ABITRAM, APH1B, MICA-AS1, CKAP2, H2BC10, PJVK, ENSG00000225292, WDPCP, ENSG00000152926, AC145285.3, ZNF778, IQCC, UBE2V1P4, AC008760.2, ADPGK-AS1,
BTK, CARHSP1, NDFIP2-AS1, TRIM16, ENSG00000205971, ORC6, BPIFB2, SGO2, MFSD2A, MAP3K11, UBE2G2, BCAR3, ZNF527, SBDS, SNAP29, MED18, WFDC3, ATP6V1G2, AC007029.1, TBC1D31, RASSF10, HNRNPR, SMOX, CABLES2, CTNNA1,
HSP90B1, RAB1A, ENTPD6, SPAG4, ZRANB2-DT, ZWILCH, FAM222B, R3HDM1, NRIP1, UCHL3, TBC1D8B, PDCD6IPP2, TMEM222, TRIM36, TAF11, PBX4, STYXL1, PLOD3, HEY2, KCNIP2-AS1, MBLAC2, RHBDF1, STK26, SIM2, MORN4,
SSNA1, CHPF, UGDH-AS1, C8orf76, AL161640.1, SAT1-DT, MYBL1, AC097639.1, RNU5B-1, CALB1, ENSG00000231150, SNHG15, GYG1, FADS1, KRTAP5-11, COX18, SLC11A2, SLC25A14, ATAD1, ENSG00000279901, DNAAF6, TRIR, PCAT19, QPCTL, XPOT,
LINC01132, LAMTOR5, ZNF558, BAZ1B, BCL2L1, UFD1, PET100, GAD1, CCN1, BARX2, THAP11, ENO3, MCM2, CEP128, PES1, TUBB2A, CPSF3, HSD52, RHPN2, MRPL9, SLC71A3P, C17orf100, CSNK2A2, LZIC, ENSG00000188459,
ENSG00000236380, MAK16, GNL3L, AHCYL1, NOMO1, SLC12A5, ARL14, LRP4-AS1, CCP110, C11orf21, CCDC157, NOL7, RORA, BTBD1, PPP1R3F, ENSG00000253695, ZNF567, RMP64, TMBIM4, ENSG00000214826, MIR3180-5, PTRHD1, ALDH6A1, DENND3-AS1, ENSG00000223478,
C9orf163, CAMK1, REXO4, CLRN3, AC079305.3, KIAA0232, ENSG00000259066, MIR22HG, ZKSCAN5, MTCP1, ENSG00000259171, EPOR, RNU12, CHD2, MIR5698, NFYA, PCNP, PRKAR1B-AS2, ENSG00000280607, ENSG00000255198, IRAG1-AS1, SCAP, LIMK2, GPRC5D-AS1, GPR63,
NAPRT, ENSG00000280303, IQCK, ANKRD13C, ENSG00000279879, PDE4C, AC011815.1, HES4, TMEM60, ATP6V0B, DRG1, NFKBIA, ZNF680, FAABTP, AC010997.5, RPS6KA5, ENSG00000270748, HOOK2, SLCO5A1, OSGIN2, EIF1AX, BMF, HGF, SUMF2, HDAC4-AS1,
SNORD115-23, CNEP1R1, SESN1, SCFD2, ENSG00000262304, CFAP99, PDXP, SNORD115-16, NUMA1, UTP15, LOC124901405, H2AX, ENSG00000228288, EIF2B3, ENSG00000235354, FKBP8, DMPK, GCLC, ZHX3, TIGD2, LINC01115, FGGY, SCARF2, BAP1, EXOC5,
TRAFD1, IKZF2, HCFC1R1, CAV2, DYNC1LI2, LMAN1L, ENSG00000249345, AC245140.2, TEX26-AS2, ARHGAP17, C19orf44, NR2C2AP, SLC5A6, CYP17A1, ENSG00000230555, ZNF687, MYCBP2, CDADC1, HELZ, ENSG00000188365, TMEM126B, AVPI1, LINC00910, RPS6KB1, AP006621.1,
SLC52A3, TMEM68, IGLV1-51, FMC1-LUC7L2, OXLD1, AC008443.4, HSPA1A, MIR212, ATP5IF1, LOC124903629, ENSG00000234509, LINC01730, ENSG00000277460, AC018690.1, TPRXL, RPPH1, EMP1, SLC49A3, NPHP1, AGK-DT, LINC00261, RRS1, CHRNA7, CNOT7, CCDC88A,
YTHDF1, INTS7, GOLPH3, CTBP2P4, UGT8, AC023302.1, RN7SKP114, AC011445.2, SLC2A9, NIBAN3, ZZEF1, NHERF1, DBI, HCG25, GATD1-DT, MIR6737, VAMP3, TSHZ3, ENSG00000178636, ALDH3B1, COX6B1, HAPSTR1, PIK3CA-DT, FOSL1, TCERG1,
CGGBP1, AC024267.6, SLC1A5, CIAPIN1, NBPF9, MRPL12, MGRN1, MISFA, NRDE2, ERCC2, CDR2-DT, ACADVL, ZFYVE21, ENSG00000223725, EXOSC9, ENSG00000280440, PCMTD1, UBE2Z, Z93930.2, MARK3, PLXNB2, KANSL1, EIF4E3, SLX4, TCTN1,
CRADD, TDH, RSPH14, ARHGEF5, MPC1, MZT1, ENSG00000231154, LYPLAL1, DZIP1L, SP3, POLE4, UXT-AS1, EYA3, ENSG00000279852, QRICH1, ARMC5, HIP1, CFAP69, SNHG12, GPR101, PRELID2, GRID2, CTU2, MAP4K3, ZSCAN20,
KLF2-DT, NOP10, VKORC1, DHX29, AXIN2, ZNF799, DESI1, GAS5, OTUB1, NFYC, ENSG00000215367, SPRY2, ATXN7L3, TTLL13, TGIF1, PIGV, MFGE8, PHLPP1, ZC3H7A, FAM47E, PACSIN1, FRAT1, FAM120B, ANAPC15, RPL27,
CHRM1, GCAT, EEFSEC, ENSG00000262660, ACSL3, PHF5A, TROAP, CDIP1, TTC27, PIM3, LOH12CR2, POM121, HOXB3, SIK2, BLOC1S2, DNAJA2-DT, BAG5, NAPB, POLR2M, NSUN5P1, FAM241A, NXPE3, ACHE, CREBRF, C2orf76,
UBE2D1, ENSG00000279794, SERPINI1, ENSG00000196741, PPP2R2D, LEMD2, COX19, ZNF441, STK4-DT, AL356488.2, AAAS, MAP1A, ENSG00000217159, ENSG00000283403, ANAPC11, TDRD5, CXorf38, PDCD1, MICALL2, HBE1, PPP1R17, ENSG00000277502, ENSG00000235790, LRP2BP, SAP30-DT,
IFNGR1, YY1, AC121757.1, TM9SF4, IL21R, NRSN2-AS1, FERMT1, RIMKLB, PMPCA, SEPTIN6, CYTH3, SLC39A11, ARPP21, TMEM161A, POU3F1, UPF3A, ENSG00000231711, PNPT1, HERPUD1, WSB2, ENSG00000272562, TWSG1, LTO1, MNT, GRIN2A,
NELFCD, LIX1L-AS1, TMEM242, RCN2, VPS26BP1, XRCC1, ENSG00000225806, TMEM263, TMEM106A, CTNNBIP1, MRE11, CHEK2, NCOA7, LINC00607, ENSG00000274605, ENSG00000238290, IGHV3-38, ENSG00000267475, PCOLCE2, PGM2, DNAAF3, ARHGAP8, AC025580.3, NEMP1, THOC3,
ANKRD54, VPS41, EML6, AP1B1, PHF23, PNN-AS1, MSANTD3, TRIP10, SERHL, GTPBP4, WWOX, CREB3L4, BICRAL, ABCC11, CD247, TRIM56, PLD3, AC027801.1, ENSG00000253395, ENSG00000240050, RND1, IL4I1, ENSG00000227702, PABPC1L, ZC3H15,
ENSG00000220076, SENP7, FPGS, PLEKHF2, SNTB2, GPSM3, KRTAP10-4, DPH7, MAST4, CNOT3, CNKSR1, LINC03095, ENSG00000268744, WASF1P1, ENSG00000228460, NBN, H2AC20, MIR623, WASL-DT, RMND1, MACIR, ITGB5, ERP29, MKS1, CRNKL1,
FAM193B, ENSG00000258256, YPEL3-DT, EPCAM, SIRT2, ZNF438, NEK11, FRAT2, OLFM1, C10orf143, WDR35-DT, ENSG00000267416, SLC46A3, RPS2P6, NOC2LP1, ATP6V1A, FBXO34, ENSG00000278400, CLNS1A, TTC8, PYROXD2, MIR193A, UNC13D, ENSG00000271538, PTMA,
ZNF597, ENSG00000228711, PTGDR2, CNOT9, ESS2, AL356652.1, TCEA2, TP53I3, TDRD12, SLC25A17, NT5DC1, PPP3CA, MYL12A, FIP1L1, KIF9, PHC3, MED1, TK1, AL359710.1, FAM170B-AS1, OVOS2P, CDK1, MDC1, IPO13, GTF2IRD1P1,
RAB8A, MAN1B1, MED28-DT, SERTAD3-AS1, H2AZ1, PAXBP1, ZEB2, MRPS27, AL021878.2, EVPL, ATP6AP1, FOXRED2, APEX2, ENSG00000225407, RELCH, FAM86KP, NEURL2, SCN4A, TPRKB, KAT14, SF3B1, VIM, KLHL7, EXD2, FXYD4,
LIG4, ADGRB2, PLEKHA7, EIF3L, ACBD7, ATOX1, FAM27B, SELPLG, SLC17A2, GULP1, IER5, SULF2, EPHB1, MIMT1, ADAM24P, TBC1D28, ENSG00000255508, FLYWCH1, RRN3P1, SAE1, UBE2N, WDR73, GOLGA4-AS1, AC002310.2, TSPAN10,
CELSR3, NCR3LG1, TGFBI, APOL1, HOPX, TRIB1, CADM4, GART, ZNF565, AC131235.3, FPR1, AL121944.1, EMG1, PIGA, MARCHF3, EDDM13, AC093249.2, HTD2, SDHB, SMARCE1, NUP153, BUD13-DT, LINC00667, GINS1, POLR2B,
ENSG00000204422, MACROD2, SPACA6, RAB4A-AS1, LAMA5, AJUBA, CFAP43, ENSG00000276116, TRMT44, IL5RA, CLK4, ENSG00000267179, CENPE, PLSCR3, TCTA, NSMCE4A, CRACR2B, ENSG00000250576, SCAF4, VDAC3, PFDN4, SESN3, IPPK, SNORD1C, MAP4K1,
GEN1, SIN3A, MUTYH, KANK2, RPN1, SLC38A6, SIL1, ORC1, CCDC146, PPIAP30, C1orf198, RGS19, FDX2, NCAPD2, ETNK1-DT, CFL1P1, GTF3C2-AS2, SHARPIN, MIR4276, SPAG1, NDUFAF2, FBXW2, TXNDC16, ENSG00000225727, PIN1,
AC008764.6, KLK10, ENSG00000255568, ADM, SNX29, LOC124900262, REPS1, ENSG00000258125, AREG, ENSG00000236269, KIF27, EFR3B, FKBP9, SNX15, TUFT1, ICMT, ARHGEF37, ENSG00000266575, TSR1, SEPTIN7P2, SH3TC1, ENSG00000185168, ZNF503-AS1, MYRF-AS1, ABRAXAS2,
EGFL7, HIF1A-AS3, ENSG00000230258, AL034428.1, TRMT10A, CPSF7, AREL1, IKBKG, DYNLRB2, SEPTIN7P11, CBR1, ENSG00000271727, BCAS4, UTP14A, EFNA4, DLL3, GNB1, CASP9, TJP2, ATXN10, GPALPP1, FLAD1, DNAL1, SS18L2, ENSG00000205622,
TFAP2A, TTK, TPH2, VTI1A, MIR3913-1, GCC1, ENSG00000282682, TKFC, LINC01526, LOC124904795, MGST2, BBLN, ASS1, FAHD1, SLC35B1, NUDT16-DT, RPL36AL, DARS1-AS1, CYP20A1, PLCXD1, ENSG00000258653, NWD1, RETREG3, AC026770.1, PMM1,
ARPC5L, EFTUD2, MAP2K5-DT, CHTOP, CCDC97, LRRC42, SECISBP2, C1orf159, BPNT1, SDF2, HCG15, AC013394.1, CENPS-CORT, GLB1L, SRP9, POLR3E, PDCL3, ZNF780B, GRASLND, CHRNB1, TRAF3IP2, HEBP2, NIFK-AS1, PHLDA2, CTDSPL2,
TOR2A, TARS1, FANCA, TRIB3, AL137784.2, IGKV2D-40, NCK1, CDC42EP4, GNA13, ENSG00000230658, TGOLN2, XRCC5, GK, SLAIN2, EIF4E, DYNLT2, NENFP3, ENSG00000269921, HIVEP3, DUSP10, AC137630.3, CMTR2, NLE1, LOC124900449, ASNS,
MED12, ENSG00000233170, AC087277.2, TMEM11, HMGN1, ISCA1, DECR2, SELENBP1, FBXO36, DUSP6, DBR1, TTC39A, MESD, RNU6-1300P, OPA1, ENSG00000283208, ZNF391, RAB31, SNX1, NAGLU, LRIG2-DT, RASGEF1A, PCSK5, TAF1C, ECI2,
SLC7A8, PLEKHH1, ARMCX3, CARD19, CENPQ, IVD, ENSG00000203706, PITPNM1, PRKAB1, DIAPH3, FBXL8, ZFAND6, AC092117.1, ZDHHC5, MRM3, PPA1, LINC00886, EMD, ENSG00000283138, CEROX1, MCM7, VPS26B, HDAC7, MIPEP, NOP16,
KRT8, ENSG00000273734, ENSG00000249967, LOC124900193, KCP, ENSG00000266824, MIR4729, HSD17B11, IRX5, RAB40C, LINC02009, NSUN6, STAT3, SQLE, ENSG00000253125, LOC102606466, GFUS, NLK, CDK2, BCL2L14, MRPL20, AC112220.2, SMIM10, GSTZ1, MUC3A,
ENSG00000276620, RN7SL32P, CDC25A, FOXL1, RSBN1, CCDC78, SEC22C, NCBP2AS2, GCK, ENSG00000250611, NCEH1, DVL3, MGAT5, LAMC2, GGPS1, AC087289.2, LPIN1, RC3H2, AP005262.2, SNX16, TCN1, GDE1, DHDDS, RAB26, A2ML1,
ARHGEF2, PCNX4-DT, AC012306.2, LINC02028, CLK1, CYB5D1, ATG4D, ZC3H12D, WRAP53, H1-3, CAMTA1, NDOR1, BTD, ACTR1B, CENPU, ENSG00000265907, TMEM209, ENSG00000274820, FBXO31, AQP7, DERL3, ZFAND3-DT, MED29, FEM1B, PSMD5,
AQP1, ZNF326, ZNF92, RELA, HTR7P1, BMP2K, SMG9, BMI1, SCARNA13, MACO1, FHL2, MUS81, LMBR1L, CNTD1, MZF1, TMEM105, CTU1, ASTE1, WDR7, DLG4, LIN54, PCED1A, ADTRP, DZIP3, AC006504.7,
NPPB, ENSG00000235370, HOXA10-AS, NOCT, UBAC2, ENSG00000280778, ZNF594-DT, IL23R, C8G, PTGES3L-AARSD1, NLRP1, RPRD1A, MIR7152, CERCAM, TCN2, CDKN1C, RGL2, AC007663.3, ENSG00000205534, EIF2B1, PSMC6, PLXNA3, CEP170B, ZNF235, GTF3C4,
CDA, LOC124901355, POPDC2, AC010271.2, TFIP11, GPATCH11, NCDN, IRF3, CLEC18B, IPO5, CCDC9, ENSG00000233270, SIPA1L3, AC013356.2, SMTN, BMPR1A, SAFB2, FAM229B, TULP3, DNAJB11, RIOX1, ELMOD2, RNASEH2C, ATP6V1C1, DENND1A,
PHF20, SETD3, RSPH1, NEO1, AC130404.1, DNAH14, PIK3CD, AP000894.4, ITGA3, SRGAP1, HS3ST3A1, OGFOD3, LRRC77P, CPEB1-AS1, ZBTB37, RPL17P41, FANCM, NOS2P4, TMEM87A, MT1X, MINDY4, ENSG00000270385, LRRC74B, RPS28, SMAP1,
ENSG00000225506, GARNL3, AL008636.1, NLRP8, FUCA1, ZNF286A, CTNNA2, ENSG00000270332, TMX2, OSR2, HDLBP, ENSG00000274259, TMEM41B, CDT1, AC087521.3, DRC8, TMEM43, IFNAR2-IL10RB, PEG3, AC105935.1, ASPG, AL096814.1, SH2D3C, DBT, DPY19L3-DT,
ENSG00000237663, PNRC1-DT, FAR1, TBC1D22A, HOOK1, WHR1, LATS1, MRPS31P5, TLCD5, PIR, LOC388282, RNU11, CLHC1, HRC, LANCL2, DRAM1, KDELR2, SPRYD3, FO704657.1, C16orf46, SURF6, LMF1, BICRA-AS2, CORO2A, GGACT,
TSPAN3, FITM2, ZW10, EOLA1-DT, THAP2, MRPS31, PDCD2, KIFAP3, PRKX, SDAD1P1, ERAP1, PSG11, NDUFA13, ENSG00000255439, SNX8, FERMT3, NARF-AS2, L3MBTL2, TACC2, FKBP5, FBXL12, MRPL50, RABGGTA, PKMYT1, FAM76A,
RRP9, AURKC, TRIM4, PRKACA, TRAPPC6A, RNF187, KDF1, ZNF628, EIF2B5, EEF2, ENSG00000229473, TSLIG2, P3H2, ENSG00000228437, KTN1-AS1, ENSG00000273299, ENSG00000259288, PDCD10, DLG3, DEFB124, PTP4A1, FABP5P3, POLK, CPED1, ENSG00000226200,
CUL4B, RPS6KA1, RELB, AMZ2P1, POLR2J3-UPK3BL2, SLC7A5, BCLAF1, ETV1, MLLT1, SRRM3, CPEB2-DT, PTPN4, SUCO, INO80E, SNN, TRMT11, C1orf216, RNU6-1013P, SH2B3, SPATA1, ENSG00000228195, NSG2, TMBIM6, ENSG00000261147, STT3B,
LOC107986277, SAMD4B, AC019131.1, LYSMD3, S100A10, SLC37A4, ENSG00000256632, BROX, ZNF574, CEP55, LINC01366, DCPH1, RPL22, AC016773.1, SSH3, PRP4K, DKC1, MCM9, NUCKS1, TIGAR, DAO, SDCBP2-AS1, TRCR1, RHOJ, CCDC192,
TSGA10, XRCC6, DCTN1, RN7SL346P, NUTM1, PDE4DIPP6, ZFHX2, SLC67A2, CHAF1A, LINC01011, LINC02882, TMEM106B, C19orf67, TMA16, AC005828.3, ENSG00000259235, MIR4710, MAP3K4-AS1, OST4, LNPK, GRN, LOC124907725, AOX1, ELF2, PAGE5,
ABCG1, NEDD4, ACOX1, TTC28-AS1, TUT1, EIF2D, AL133410.1, PDLIM7, DCAF11, LINC01215, ENSG00000248925, ASIC1, INPP5F, ACTR3, LXN, RIC8A, RDH12, ADIPOR2, ENSG00000260493, SLC12A9, ZMIZ1, ACTG1, ARL3, NNMT, UBL4A,
SLC2A4RG, SMAD1, CYB5B, RFX5, ENSG00000272525, CDCA5, BCL2, TDRKH-AS1, S100A2, RCHY1, GID4, UNC45A, IQGAP3, LINC00917, FBXL20, IMPDH2, MKRN3, LHX6, PGLS, NRP2, TMEM214, SNHG16, LONP2, IDH3B, MEX3A,
MSH3, COA3, RAP2A, DCAF15, RRAGB, RARS2, SLC15A2, ATRX, SH3KBP1, CDKN1B, FYTTD1, ENSG00000245904, IVNS1ABP, YY1AP1, LINC02652, TPRA1, ACTR6, LOC105371083, ZNF18, VPS33A, MVD, HSD17B14, FSIP1, KLHL21, GLUL,
ARHGEF19, TULP2, LAMP5, ANKRD36, DMTF1-AS1, RFC2, THAP4, ODC1, AKR1A1, DRAP1, CLIP1, H3C9P, CTBP2, ADGRF4, ARHGAP31-AS1, ETV5, NUP50, ENSG00000279069, RNVU1-4, STAG1-DT, ENSG00000266959, RIC8B, BTNL8, SHPRH, STRCP1,
ENSG00000277986, XPA, TET3, ENSG00000233492, SPOPL, RAB3IL1, AC140725.1, BAK1, HRH1, MAGOH-DT, C11orf68, BBS5, KIF14, PSMG4, CNOT11, SEMA4C, MGAT1, CYB5D2, GRIN2D, SPO11, IL17RB, STXBP5L, ZNF202, FGF12-AS2, SIVA1,
CANT1, PRPSAP2, NIBAN2, RUNDC1, EFCAB7, CEP63, RN7SL688P, PSMD4, COA4, AL513320.1, ISG15, LINC01315, TDRD1, ATP6V1G2-DDX39B, ENSG00000248050, NAT9, ENSG00000271099, RNASET2, AC084024.3, COA8, SPSB1, HSD17B6, NDUFB10, CBX4, TIMM9,
AL133372.2, RASGRP4, AEN, AASDH, ENSG00000278963, LEKR1, ENSG00000261395, PDK1, TNFRSF1A, PSMD14-DT, ZNF616, LOC107984643, UBALD1, FLNA, FAM161B, WDR11, ARRDC1, ENSG00000268230, EMC7, DPP9, LSM11, PTGER3, LDLR, ENSG00000272524, ZBED6,
AC083843.2, PITPNB, RBBP6, ENSG00000273025, AP1S2, ZCWPW1, MINK1, ATE1, ENSG00000267084, AC021683.1, ITGB1BP1, IPO8, RANBP9, PDIA2, BACH2, EFEMP1, CEP68, ENSG00000258376, IRF7, TMEM107, CUL3, CFL2, MINDY1, S100P, FOXJ3,
ZNF133, TMEM59, STMN1, AL133304.1, MIR4453HG, AC027644.3, HINT2, CWF19L2, EXD1, YAF2, ZDHHC9, VASN, SNORD71, AAK1, COMMD9, NAGPA, CEP83, SLC5A3, ENSG00000251161, SLC35F5, ATN1, TRIM62, TOB2, TMPOP2, HNMT,
RNF217, RIBC2, ATP8B3, LINC01287, KLF10, FBH1, NCOR2, PHETA1, HYCC2, MUC4, FLT3LG, CHCHD3, BMP8B, NPRL2, AP002433.1, PLCH1, ENSG00000283352, TOMM34, LMBRD2, LOC105372244, LOC642361, SNAPC1, MIR9-3HG, WASHC4, POLL,
LINC01107, MBD5, COL4A2, BCL2L11, PPP1R3D, UNC13A, TRPT1, ZNF670, C2orf72, ZNF398, PREB, RTF2, TPX2, Z94721.1, SAP30, CEP78, POR, AC012313.9, STARD10, RPTOR, XRRA1, HSD11B1L, AL357078.1, LSM2, CLDND1,
AC008543.3, AC092720.1, IFT38, ENSG00000272384, TWF2, OGFOD1, SMIM14-DT, ZUP1, OSER1-DT, ENSG00000272162, RANBP3, JAKMIP1-DT, ATP6V1F, ENSG00000226212, SDHA, ZFC3H1, POLR3H, PDXK, CDC42, EIF5B, TBC1D12, LIPC, C11orf58, SNORA3A, ECI1,
MRPS14, PRNP, EXOSC6, WBP1, DNHD1, ZSCAN18, SCAMP1-AS1, TMEM33, C10orf88, CTNNB1, TBC1D10B, CREM, NOL12, LINC00940, WASHC2A, TZMP1, LOC124900212, ALKBH4, PRH1, ZZZ3, VPS25, APH1A, COQ6, ENSG00000258776, ADAM18,
SUPT5H, ENSG00000267858, ASB8, CISD1, GATAD1, ZCCHC17, FBXL6, ACAA2P1, NTPCR, SENP3, IGFLR1, FAM76B, AP001160.3, NECAP2, RAB35-AS1, SH3BGRL3, RRAGC, SHLD1, DNAJA2, LY6E, ZPR1, SERPINE1, GLRX5, ABCC3, KRTAP5-7,
OSGEP, DNAH7, H2BC20P, SGMS1, SLC60A2-DT, LINC01513, STK40, FERMT2, ERC1, LINC03034, HECTD1, TTC16, CCNG2, ENSG00000243287, KCNC3, DHX8, AC002470.1, RNF31, ACYP1, TRMT6, RPS12, SH3BP1, RPS27L, AC110769.2, DELE1,
LYRM4, ENSG00000225981, AP1M2, ORMDL1, ENSG00000224063, RPS5, HMGCR, NOXA1, DDX60L, DUS4L, TBKBP1, ABTB3, SMKR1, MCF2L, FANK1, NUP42, ENSG00000257052, PUS3, KIFBP, NFIC, INTS14, MTLN, BBS1, ARID2, ASH1L,
CDC40, SLC38A8, ENSG00000255517, EZH2, EML2-AS1, CCDC102B, AL008635.1, MALAT1, NECTIN2, AC134349.1, RAD51C, ASIC4, ZNF706, MIR345, TPST1, ENSG00000236617, EIF2AK1, COPS8-DT, IQCE, ENSG00000260899, PATL1-DT, HIRIP3, PML, MIR17HG, ENSG00000272752,
ENSG00000198948, TBCA, PLD6, WDR6, EIF4EBP2, KYAT3, CDC42EP1, ENSG00000242686, NCAPG2, EIF4A1, STAU2-AS1, MAPKAPK3, CEP19, AL136301.1, SNAI1, LINC02356, FEZF1-AS1, ENSG00000243024, CDK3, MRTFA, ENSG00000264772, TRIM47, ZSCAN9, MIR4458HG, RIN1,
LIMA1, PIP5KL1, TOR1AIP2, NMD3, AC005280.1, UBE2K, ATP1A1, MUC5B, PSMB10, AC005523.1, ANKRD28, ARB2A, FAM120AOS, TONSL, RNF14, SNORD48, SETD9, H2AZ2, RAB11FIP3, RPL7P29, TBC1D1, STEAP2-AS1, AC025048.1, FYCO1, RNU6-993P,
TTLL6, AC015912.1, PRH1-PRR4, YKT6, RFX1, MAP3K7, LOC392145, SMPD2, ISOC2, SPG21, ING2, RAI14, AXIN1, ENSG00000256407, BKGD, AP1G2, EHD4, RHBDL1, USP38-DT, SOCS3, RPL28, FBXW4, CHERP, ENSG00000228265, RHBDD2,
PDLIM1, EBPL, LAMTOR1, MRPS18B, ERVV-2, MBD3L1, ZBED11, OPA3, BANF1, ENSG00000206145, MHENCR, PRSS22, PDK2, RHEB, CFAP410, SLC1A1, JAG2, RLF, KIF13A, ENSG00000227540, FKBP1A, SVBP, OLMALINC, AC137590.2, NDUFAF3,
MYCL, FOXP2, ENSG00000242759, ACTR3B, ATP9B, BMS1, DLGAP2, TTC39B, ENSG00000224897, ENSG00000188002, SCYL1, PYURF, GOLGA8B, ENSG00000259784, WNT3, MAPK12, SAP30BP, AC145207.7, LINC00304, SEC24C, DENND5B, ENSG00000213735, YIPF3, BATF2, MTMR3,
CCDC32, BLTP2, EID2, ENSG00000261884, TMEM147, ANO9, TMEM231, CCT6P1, GARIN5A, ENSG00000258790, TBC1D2B, POU6F1, AC004895.1, PEX14, BRPF3, SLC2A5, CYP4B1, IFT172, CCHCR1, TAX1BP3, HERC2P2, PDXDC2P, EXD3, SLC39A1, C12orf43,
ZBTB34, MAP3K14, CDC14A, PRDX6, IDH1-AS1, ZSCAN25, PRDM8, RPL34-DT, RECQL4, ENSG00000254692, CDK11A, RBM45, DAPK3, MIR7111, PRTFDC1, ENSG00000261349, LINC02331, USP10, ATAD2B, SLC8A2, TENT5C-DT, ZNF620, PTPRE, ADGRE2, SSC4D,
ENSG00000283141, ELOVL5, MIR4522, SRA1, ARL14EP, MOSPD3, ENSG00000233644, LAMTOR4, EDEM2, NBPF15, ENSG00000196605, VRK1, SENP6, FAM135A-AS1, ERI3, CDC42BPB, ETNK2, ENSG00000259316, BRI3, ZNF263, INTS5, STAT5B, LOC124900399, GBF1, ITGB3BP,
AC005828.4, AFF4, CCDC40, ENSG00000279988, ATP2B1, TBPL1, TRPM1, SMYD5, KLF11, ARIH2, RENBP, ROMO1, LIN28A, DNAAF19, KIF15, NME7, TENT5B, RPL10A, MAP4K3-DT, LZTFL1, MIOS, FRY, BEGAIN, CILK1, ESYT3,
PTPRS, ENTPD8, PFN2, ENSG00000272381, KEAP1, NR1D2, PEX10, L3MBTL1, MIR3196, HSD17B1-AS1, SAP30L-AS1, ENSG00000254979, RO60, AK7, ENSG00000258633, WEE2-AS1, ENSG00000265743, SERPINE2, MYO1C, APLF, ZNF800, LINC02613, ENSG00000263809, KICS2, ANKIB1,
CSNK1A1, CSTF3-DT, SPTLC3, AC139149.1, HGH1, CCDC92B, LOC124903956, WEE1, UBTD1, EFL1, PDSS2, MTHFSD, SREK1, CKS2, UBE2Q1, RPL19P2, ENSG00000224647, MIR4638, LINC01559, SDHAF4, TRIM41, CACNB1, CLTB, BRSK1, ATG13,
ZNF852, SRSF8, HACL1, COPS7A, TSPYL1, ECH1, TTC3, SETMAR, POLR3GL, MRPL17, ENSG00000278045, GPR19, AC114488.3, EIF2S2, FRA10AC1, ALG8, LINC01902, C5orf34, SLC37A1, MIR3928, BX284668.6, KCTD7, RNF168, LETM1, ENSG00000280367,
AC025183.3, C1orf226, LRRC14B, ZNF425, SNRNP25, ANAPC4, ACTR8, AC018761.2, AP003419.2, TMEM37, TMEM79, ENSG00000272410, KLF6, SNHG3, ENSG00000274322, RNA5SP452, PPIB, TIPARP, PCDH12, LOC124904917, THOC6, ORC3, DYNLRB1, ACP2, H2BC11,
RBM23, CYREN, TESMIN, SRGAP2, SDCBP2, ZNF784, ENSG00000223485, FAM149A, ZNF28, TMEM120B, NSDHL, UCK1, DEFB115, SF3B2, NUP37, MCMBP, EXOSC1, RGL1, KRT7, AC060809.1, USP11, PHLDB1, C16orf86, C19orf38, CAPNS1,
TIGD7, ENSG00000259943, ENSG00000203441, NTHL1, RFC4, DNAJB5, AC009154.1, ENSG00000269139, PLCD1, PNPLA8, TRGV7, KCTD16, RBM6, SRP68, TUSC2, ZNF546, ARHGAP12, GAB3, LSM14B, SMAP2, SOX9-AS1, ENSG00000225205, PKN2, KIAA0753, SRI,
AKR7A2, PCYT2, ENSG00000255966, MROH5, LOC101929408, AXDND1, STAG3, TADA2B, B3GALT1-AS1, PITX3, ENKUR, PSG7, RPL23AP79, DEPP1, MOCS3, MAVS, SNHG4, RTN3, RABAC1, SEPTIN1, SNF8, ENSG00000230731, NLRX1, PIM2, H2AC8,
OSGEPL1-AS1, RN7SKP134, TNK2, ESCO1, CCNB3, ABCF2, MYG1, LOC105372480, ENSG00000256984, SWI5, ENSG00000233695, PKIB, ACD, ITGB1, LNCATV, IFRD1, CLUH, FDXACB1, SREBF2, EEA1, IFNAR1, WDR82, NSD2, TFIP11-DT, TRAPPC3,
MBIP, MARCHF6, TFEB, AC004147.3, NAA20, LIMS2, ENSG00000242198, NAA30, ZNF526, DEMA1, ANTXR2, ENSG00000230641, AC020659.2, ENSG00000274086, MIR4661, AC022400.4, DAP, AFAP1-AS1, CLK3, NAGA, ENSG00000269476, PTK2, HSD11B1-AS1, DNPEP, CLCN5,
DDX54, RPL6, SMIM26, GNRHR2, B4GALT4, AC010319.3, RPE, ELP3, LYSET, AC009110.1, ENSG00000265342, SEC31A, ENSG00000260519, CDK11B, KDM5C, SNRPA, HASPIN, OSER1, UBR5, KANSL1L, AL138762.1, TNS2, DMWD, PDE3B, PMAIP1,
DDB1, C21orf58, FBRS, PAK4, DDX50, SMIM35, MYBBP1A, ZNF134, KIF18A, MVB12B, FMC1, UBA6-DT, ENSG00000230438, CLIC1, ZNF649, LINC01572, YME1L1, CAPN7, TMEM144, ARPC1A, ANKRD26, KCNN3, NBPF11, ETFDH, RSPH3,
NOC2L, RAB2A, COMMD5, ENSG00000227264, CARNMT1, ANKHD1, ACTR5, ATOSA, AC073842.1, SF3B5, MLLT3, B4GALNT1, TMEM123, AC010468.2, SLC38A2-AS1, HECW2-AS1, RNF223, IBA57-DT, KIAA0319L, SIPA1, CLDN4, CRLF3, LINC00574, MIA2, ENSG00000145979,
RESP18, LOC124900247, GOLGB1, VAMP2, CAPZA2, NSUN5P2, LNP1, TNRC6B, NDUFV1-DT, LIG3, MAN1B1-DT, MIR3659, AQR, HERC2P9, CHD6, ENSG00000228144, AL449266.1, PABPC1, MRPL36, ZNF8, EZR, SMPDL3B, FKBP14, ENSG00000215546, ST13,
EXTL1, UBE2C, INTU, MTMR9LP, FOSL2, MT1G, CCNK, AC010980.1, CENPT, RNF170, PELP1, PAFAH1B3, RPP21, ARHGDIA, RCBTB2, SH2D6, RPUSD4, EDF1, USB1, RCCD1, ENSG00000261420, EXOC3, COPS5, SYT12, MIR223HG,
ENSG00000270605, ABHD17A, TFAP4, FER1L4, MIR199B, SAMD10, LOC105374910, MTMR4, PCMT1, RAB28, DDX39B-AS1, RGP1, ABHD18, ELAPOR2, EIF3G, GPS2, FNDC1, DUSP16, SMARCAD1-DT, AL662884.1, AL160408.2, ENSG00000223797, ECPAS, CAAP1, CARS1,
STRN4, CFAP276, ENSG00000258446, ZNF124, AL391262.1, MRPS35, LOC105372295, ROCK1, MRM2, SNORD13, ENSG00000279035, TMEM256, PTGES3L, FAM135A, LOC105372705, ENSG00000237126, ARHGEF7, MPDU1, ENSG00000253618, ATP10B, ATP5MC1, AARSD1, LINGO1, ENSG00000214369, CRB3,
UBE2Q2P12, ENSG00000253564, USPL1, ENSG00000231113, MIER1, MEF2C-AS1, SLU7, TFAM, TMX4, CREBBP, SLC25A32, RRN3, HERC1, LMAN2, MIR200CHG, DDX41, GRIN1, METTL6, LINC02482, ENSG00000233352, OR6T1, CRIPTO3, AC005342.1, STRN, DNAAF11,
TIAM1, ENSG00000250900, KPNA5, C1QTNF6, RSRP1, RPS21, TRIP4, CCDC85A, TERF1, AP3S1, SDCCAG8, SDAD1, ULK4, ZNF672, SETDB2, RIOK3, OR51B5, LOC105369329, IER3IP1, AC020558.1, PSMD8, AC002310.4, MPV17L2, PDLIM5, GTF2B,
RAB30, UBE2R2, UBE2B, LINC01876, ACOX3, ENSG00000261439, RPS10-NUDT3, ISG20L2, RASGRP1, LIAS, ZNF432, AC099811.1, ENSG00000280129, ENSG00000283367, ATR, ENSG00000235280, SSU72-AS1, BRMS1, HNF1A-AS1, PLEKHM1P1, HEY2-AS1, AL049833.2, FBXO44, TSEN34, CDC45,
SLC22A12, ACKR2, QTMAN, COL21A1, PPP4R3B, KCNJ11, PAAF1, EIF2S1, SEC14L5, MMP25, NFKBIZ, ADAMTSL5, ENSG00000249494, AKAP17A, ENSG00000279613, KLRG1, DGUOK, ZNF146, LETMD1, LMCD1, RUSF1-DT, RBM48, ZNF410, MCM3AP, ZNF207,
SNX14, ENSG00000230852, LINC01015, PNP, TWF2-DT, SYMPK, RALGAPA2, TRAPPC8, POP1, AC087477.4, TRERF1, CALR3, CNOT10, DLGAP4, SRPK1, HSPB1, HMCES, ALKBH5, LILRP2, EDN1, FAM156A, NGLY1, PTGR2, PHLDA1, TBX6,
ANKRD39, PDXDC1, TRAPPC9, PTRH1, EDC4, LRIF1, C1orf116, TJP3, DPY19L1, RNA5SP357, PTH1R, CLSPN, VGF, AL132857.1, ENSG00000204872, PSME1, ASTILCS, ENSG00000247317, NDRG4, SRRM1, TNRC18, LINC01169, MCM10, LOC107986208, HEXA-AS1,
ITPK1, EED, CMC4, GAR1-DT, ENSG00000272762, AL645608.8, ANKS6, PTDSS1, CUL9, SELENOO, ENSG00000233058, GTF2H4, ENSG00000279407, ZBTB6, THUMPD3, PIGK, PLIN3, NAA25, MAPK3, NFIB, LOC105370777, DHX36, AC106799.1, INPP4A, INTS10,
ENO1-AS1, PIPOX, FIGN, MIR3649, ERCC1, ACO2, ATP5PB, TMCC1-DT, SCIRT, MAPK6-DT, NDUFB11, RITA1, NECTIN4, CHDH, SCART1, ZNF160, NUDT7, KMT2D, RPL26, ZNF182, DYNC2LI1, STAM-DT, DPY19L4, COMMD10, BAX,
RIGI, RNF167, CR2, RPL39L, COQ7, TPM2, AL137024.1, OGG1, MBNL1-AS1, LIPT2, KCTD3, EXOSC4, PPP1R14B, TTC5, MATK, ENSG00000239523, CPB2-AS1, C19orf48P, SEPSECS, ELMO3, OSCAR, UCKL1, ENSG00000230124, CTNND2, RN7SL371P,
LOC100505985, GCDH, LRR1, ANP32E, RAD1, AC112484.1, AC134682.1, MDGA1, MALT1, MAPK1, ENSG00000151611, VHL, VWA1, HMG20B, KIF17, RPS16, Z99572.1, EIF2AK3-DT, CSRP1-AS1, ZNF785, LBX2, ARHGDIG, TMEM273, MAFTRR, AC087164.1,
ENSG00000277469, MYB, HAT1, AP3B2, SBF2, AL590714.1, ENSG00000236643, IFT20, RNU2-37P, SMC1A, DIXDC1, NAPEPLD, SLC75A1, MEG3, BCDIN3D-AS1, MINDY2-DT, FAM8A1, TMEM140, DPP8, LINC02288, PRRC2A, BBOF1, RNASE4, SYAP1, MRFAP1L1,
AC116348.1, AMBRA1, ADISSP, MYEOV, SMIM45, DMRT2, SNRPB, ARHGEF28, NLGN2, ENSG00000231770, AC008494.3, SHTN1, DDX31, RNFT1-DT, SZT2, AP000781.1, SGTA, MIR3646, KATNIP, TAF6L, ARPC1B, LRSAM1, PLEKHA8P1, ARAP3, ZSCAN5A,
STARD6, ENSG00000278822, TTLL12, LEO1, ACSS2, STYX, PDS5A, PMP22, COX8A, FOXD1, AKR1D1, ENSG00000274647, C1orf53, LOC101928087, FOXO1, NMT1, ENSG00000229407, ENSG00000272980, DGLUCY, LINC02739, ENSG00000262587, TRIM46, ENSG00000233038, ACBD3, SYP,
EFNA4-EFNA3, BUD13, ZNF143-AS1, PRDX4, SNAP25-AS1, SLC33A1, HSDL2, PIDD1, LINC00629, ST6GALNAC2, AL161772.1, AL513165.1, ARRDC1-AS1, DNMBP, MKNK2, CDKL3, AC114956.1, PPP1R2, CHTF18, FAM86B2, SCYL2P1, RPL36AP14, STK31, ZDHHC4, FGD4,
C5orf15, SMAD3, APAF1, AMMECR1L, FBXO33, AL137802.2, LINC01257, MYCBP, SPAG9, TBC1D32, SMAGP, AC010634.1, HGS, SLC6A12, MARCHF10, TSC1, CXCL16, AL158152.2, SLIRP, FAM50B, ASPSCR1, LOC102724023, ERLN, LRRC8A, PAX8-AS1,
AANAT, SPRYD7, PPP6C, INAVA, ENSG00000215146, NME1, FANCE, RSU1, RPL23P10, PTPRD, IGSF9, OXNAD1, RAD9B, EPS8, ELF1, ENSG00000260430, GGCT, MARF1, ADAMTS17, AL365436.2, INO80D, GALNT14, ASXL2, RFNG, ZFP64,
PSMF1, TRAPPC12, ZBTB14, ZAR1L, ARMCX5, ASB7, AC008734.2, AC100797.1, SRSF10, SURF1, PLBD1-AS1, TXNL4A, ENSG00000272931, POC1B-GALNT4, C8orf44, NR0B2, POLR2J2, TRO, LOC101929566, TLL2, SNX10-AS1, PDE7B, AC063919.1, RPL27A, MYH10,
TAS2R1, THPO, CXCL2, PITRM1, AL662844.4, ADAT1, TCF7L2, SLC25A33, DDX49, LRRC58, ZNF646, C5orf24, MSRB2, ZGPAT, FARSA, ELOC, SYNJ2BP, TUT7, PRKCSH, ARID4B, UQCRFS1-DT, AC010761.6, CEP192, LBHD1, KIF5C,
EPCIP-AS1, CWC15, DOCK1, YDJC, TM7SF2, C1QBP, AC005154.3, MKLN1-AS, PPP5C, EIF2AK3, EEF1D, RAD21, RAB37, IFT54, TGFB2, ENSG00000271119, KBTBD6, ENSG00000237118, SUPT16H, ENSG00000260475, ZNF8-ERVK3-1, TOMM5, EMID1, HSPBAP1, PIK3C2A,
H2BC12, ENSG00000257389, AL031123.2, IWS1, DNAJC13, VPS18, L3HYPDH, TNPO3, ISYNA1, JAM3, GATAD2B, CAGE1, ABCC2, ACOT13, AL512357.1, TMEM106C, MSL3P1, TMEM184C, DERL2, RBM5, BRI3BP, WFDC1, GPATCH4, ENSG00000256594, GNA12,
FGD6, PLA2G12A, PRR4, LACTB2, CLCN2, CEP112, DAG1, AC122719.2, AC008250.1, BAHD1, BTNL12P, AL121929.2, YIPF5, GLOD5, LGALS8, RTL8C, ENSG00000235084, SELENOW, EPN3, AC087388.1, LOC110467521, MIR4697HG, ENSG00000116957, PRKAB1-AS1, COMMD3,
UFL1, POLRMT, DOCK11, SMG6, FAAH, ENSG00000271002, ACTL6A, AL109945.1, PNMT, SCMH1-DT, FERRY3, TULP4, H4C12, ETV6, HMGB3P22, RNF169, LINC02130, ENSG00000224032, RBKS, MIR4674, RCOR3, UGCG, GABARAP, SDHAF2, PTP4A2,
AKAP19, LLGL1, APOL4, UBE3B, RNF183, H3C13, XIST, TAF1D, RBMXL1, RPL15, ENSG00000271855, COLEC11, EPHA2, NUF2, ENSG00000267348, PKP3, AC004233.2, ZKSCAN1, ACLY, AC009271.1, TMEM132D-AS1, IDH3A, MARVELD1, DNAJC28, AC009093.2
